Organism: Macaca mulatta
Source: Gene Ontology annotations
Aspect: biological process
Evidence codes: IEA electronic annotation

Genes annotated directly (3):
- SPART (spartin): involved in, IEA
- AUP1 (AUP1 lipid droplet regulating VLDL assembly factor): involved in, IEA
- PDZD8 (PDZ domain containing 8): involved in, IEA

GO term: lipophagy
The selective degradation of lipid droplets by macroautophagy.
Identifier: GO:0061724
Parent terms: is a macroautophagy
